Organism: Macaca mulatta
Source: Gene Ontology annotations
Aspect: molecular function
Evidence codes: IEA electronic annotation

Genes annotated directly (3):
- KDM2A (lysine demethylase 2A): enables, IEA
- KDM2B (lysine demethylase 2B): enables, IEA
- RIOX1 (ribosomal oxygenase 1): enables, IEA

GO term: histone H3K36me/H3K36me2 demethylase activity
Catalysis of the removal of a methyl group from a di- or a monomethyl-lysine residue at position 36 of the histone H3 protein. This is a dioxygenase reaction that is dependent on Fe(II) and 2-oxoglutarate.
Identifier: GO:0140680
Synonyms: histone H3-di/monomethyl-lysine-36 demethylase activity
Parent terms: is a histone H3K36 demethylase activity
